Phenotype: increased rate of microtubule depolymerization ahead of moving spindle pole body
Species: Schizosaccharomyces pombe
Database: PomBase single-locus phenotype annotations
Description: A cellular process phenotype observed in the vegetative growth phase of the life cycle in which depolymerization (i.e. removal of tubulin dimers) of microtubules extending in front of a moving spindle pole body occurs at a greater rate, or speed, than normal.
Identifier: FYPO:0004976
Synonyms: increased rate of forward-extending microtubule depolymerization; increased rate of microtubule depolymerisation ahead of moving spindle pole body; increased rate of microtubule depolymerization ahead of moving SPB; increased rate of microtubule depolymerization ahead of moving spindle pole body during vegetative growth
Parent terms: is a increased rate of microtubule depolymerization during vegetative growth

Genes whose perturbation gives this phenotype (1):
- alp4 (gamma tubulin complex GCP2 subunit Alp4): alp4-C(566-784) (partial_amino_acid_deletion, Overexpression, microscopy) PMID:16611238
